Organism: Homo sapiens
Source: Probes & Drugs

Targets (4):
- CYP2C8 (cytochrome P450 family 2 subfamily C member 8): biochemical pActivity 5.46
- CYP3A4 (cytochrome P450 family 3 subfamily A member 4): biochemical pActivity 5.77
- MAPK1 (mitogen-activated protein kinase 1): inhibitor; biochemical pActivity 8.06
- MAPK3 (mitogen-activated protein kinase 3): inhibitor; biochemical pActivity 7.64; drug target

Compound: MK-8353
